GO term: all-trans retinal binding
Species: Gallus gallus
Database: Gene Ontology annotations
Description: Binding to all-trans retinal, a compound that plays an important role in the visual process in most vertebrates. All-trans retinal (trans r., visual yellow) results from the bleaching of rhodopsin by light, in which the 11-cis form is converted to the all-trans form. Retinal is one of the forms of vitamin A.
Identifier: GO:0005503
Synonyms: all-trans retinaldehyde binding; trans retinal binding; visual yellow binding
Parent terms: is a retinal binding
Aspect: molecular function
Evidence codes: IDA direct assay; IEA electronic annotation

Genes annotated directly (3):
- ABCA4 (ATP binding cassette subfamily A member 4): enables, IEA
- CYP2W2 (cytochrome P450, family 2, subfamily W, polypeptide 2): enables, IEA
- OPN5 (opsin 5): enables, IDA PMID:21135214
